Set: GST N
Species: Caenorhabditis elegans
Database: WormEnrichr library Pfam Domains 2019
Set type: genes whose proteins contain a domain or belong to a family

Genes (13):
gst-6, gst-42, gst-7, gst-2, gst-36, gst-5, gst-4, gst-10, gsto-1, gst-1, gst-8, gst-3, gst-9
